nuclear membrane organization
Arabidopsis thaliana, Gene Ontology annotations

A process that is carried out at the cellular level which results in the assembly, arrangement of constituent parts, or disassembly of the nuclear inner or outer membrane.

Identifier: GO:0071763
Synonyms: nuclear membrane organisation
Parent terms: is a membrane organization; part of nuclear envelope organization
Child terms with annotated genes: nuclear membrane fusion (1); nuclear membrane reassembly (6)
Aspect: biological process
Evidence codes: IBA biological aspect of ancestor; IMP mutant phenotype

Genes annotated directly (4):
- AT5G46560 (Man1-Src1p-carboxy-terminal domain protein): involved in, IBA
- NUP1 (nuclear pore complex protein): involved in, IBA
- AT5G20200 (nucleoporin-like protein): involved in, IBA
- AT4G31430 (flocculation protein): acts upstream of or within, IMP PMID:24824484 | involved in, IBA

Further genes annotated to more specific terms (7):
- SNF7.1 (SNF7 family protein)
- SNF7.2 (SNF7 family protein)
- VPS60.2 (SNF7 family protein)
- GFA2 (gametophytic factor 2)
- VPS60.1 (SNF7 family protein)
- VPS20.1 (SNF7 family protein)
- VPS20.2 (vacuolar protein sorting-associated protein 20.2)
